# positive regulation of nephron tubule epithelial cell differentiation (GO:2000768)

Organism: Mus musculus
Source: miEAA, GO Annotations indirect mature

microRNAs (5):
mmu-miR-34b-5p, mmu-miR-9-5p, mmu-miR-122-5p, mmu-miR-149-5p, mmu-miR-30e-5p
